osteoclast differentiation
Canis lupus familiaris, Gene Ontology annotations

The process in which a relatively unspecialized monocyte acquires the specialized features of an osteoclast. An osteoclast is a specialized phagocytic cell associated with the absorption and removal of the mineralized matrix of bone tissue.

Identifier: GO:0030316
Synonyms: osteoclast cell differentiation
Parent terms: is a myeloid leukocyte differentiation
Child terms with annotated genes: osteoclast development (2); multinuclear osteoclast differentiation (5)
Aspect: biological process
Evidence codes: IBA biological aspect of ancestor; IEA electronic annotation

Genes annotated directly (1):
- OSCAR (osteoclast associated Ig-like receptor): involved in, IBA

Genes annotated directly: involved in, IEA (10):
DCSTAMP, TYROBP, ITGA9, GPR183, TNFRSF11A, EPHA2, CCN4, ITGB1, FARP2, GLO1

Genes annotated directly: involved in, IBA; IEA (5):
CSF1, CSF1R, EFNA2, OSTM1, SBNO2

Further genes annotated to more specific terms (5):
- ATP6AP1 (ATPase H+ transporting accessory protein 1)
- OCSTAMP (osteoclast stimulatory transmembrane protein)
- P2RX5 (purinergic receptor P2X 5)
- SH3PXD2A (SH3 and PX domains 2A)
- TCTA (T cell leukemia translocation altered)
